Disease: primary ciliary dyskinesia 41
Species: Mus musculus
Database: Alliance of Genome Resources disease annotations
Description: A primary ciliary dyskinesia characterized by hyperkinetic ciliary beat patterns, defects in ciliary orientation, chronic sinusitis, otitis media, and bronchiectasis that has material basis in homozygous or compound heterozygous mutation in the GAS2L2 gene on chromosome 17q12.
Identifier: DOID:0111858
Synonyms: CILD41; GAS2L2-RELATED CONDITION
Parent terms: is a autosomal recessive disease; is a primary ciliary dyskinesia
Evidence codes: IEA electronic annotation; TAS traceable author statement

Associated genes (1):
- Gas2l2 (growth arrest-specific 2 like 2): implicated, TAS (Gas2l2<tm1c(KOMP)Wtsi>) PMID:30665704 | implicated via orthology, IEA based on GAS2L2 (Hsa)
